Organism: Danio rerio
Source: Alliance of Genome Resources curated wild-type expression
Aspect: zebrafish anatomy

Genes expressed here (27):
- nr2f2 (nuclear receptor subfamily 2, group F, member 2): (Segmentation:5-9 somites, RNA in situ) PMID:22836912
- spry2 (sprouty RTK signaling antagonist 2): (Segmentation:1-4 somites, RNA in situ) PMID:21177344; (Segmentation:5-9 somites, RNA in situ) PMID:21177344
- hgfb (hepatocyte growth factor b): (Segmentation:5-9 somites, RNA in situ) PMID:19732764
- irx4a (iroquois homeobox 4a): (Segmentation:1-4 somites, RNA in situ) PMID:16217788
- sox3 (SRY-box transcription factor 3): (Gastrula:Bud, RNA in situ) PMID:31520602
- spry1 (sprouty homolog 1, antagonist of FGF signaling (Drosophila)): (Segmentation:5-9 somites, RNA in situ) PMID:21177344; (Segmentation:1-4 somites, RNA in situ) PMID:21177344
- pcdh19 (protocadherin 19): (Segmentation:5-9 somites, RNA in situ) PMID:19757381
- fgf8a (fibroblast growth factor 8a): (Segmentation:5-9 somites, RNA in situ) PMID:9609821
- gbx1 (gastrulation brain homeobox 1): (Gastrula:Bud, RNA in situ) PMID:19014486
- her8a (hairy-related 8a): (Segmentation:1-4 somites, RNA in situ) PMID:21586122
- pou3f1 (POU class 3 homeobox 1): (Segmentation:5-9 somites, RNA in situ) PMID:8674416
- irx4b (iroquois homeobox 4b): (Segmentation:1-4 somites, RNA in situ) PMID:16217788; (Segmentation:5-9 somites, RNA in situ) PMID:16217788
- cxcl12a (C-X-C motif chemokine ligand 12a): (Segmentation:1-4 somites, RNA in situ) PMID:16129396; (Segmentation:5-9 somites, RNA in situ) PMID:16129396
- neurog1 (neurogenin 1): (Gastrula:Bud, RNA in situ) PMID:31520602
- gbx2 (gastrulation brain homeobox 2): (Gastrula:Bud, RNA in situ) PMID:40228713; (Gastrula:Bud, RNA in situ) PMID:31520602; 3 more
- irx1a (iroquois homeobox 1a): (Segmentation:1-4 somites, RNA in situ) PMID:16217788; (Segmentation:5-9 somites, RNA in situ) PMID:16217788
- sfrp1a (secreted frizzled-related protein 1a): (Segmentation:1-4 somites, RNA in situ) PMID:16545988; (Segmentation:5-9 somites, RNA in situ) PMID:16545988
- auts2b (activator of transcription and developmental regulator AUTS2 b): (Segmentation:5-9 somites, RNA in situ) PMID:28626003
- sall1a (spalt-like transcription factor 1a): (Segmentation:1-4 somites, RNA in situ) PMID:12590351
- efnb2a (ephrin B2a): (Segmentation:5-9 somites, RNA in situ) PMID:16611693
- sox2 (SRY-box transcription factor 2): (Gastrula:Bud, RNA in situ) PMID:31520602
- pou5f3 (POU domain, class 5, transcription factor 3): (Segmentation:1-4 somites, RNA in situ) PMID:31520602; (Gastrula:Bud, RNA in situ) PMID:31520602
- nr2f5 (nuclear receptor subfamily 2, group F, member 5): (Segmentation:1-4 somites, RNA in situ) PMID:22836912; (Segmentation:5-9 somites, RNA in situ) PMID:22836912
- met (MET proto-oncogene, receptor tyrosine kinase): (Segmentation:5-9 somites, RNA in situ) PMID:19732764
- her4.1 (hairy-related 4, tandem duplicate 1): (Gastrula:Bud, RNA in situ) PMID:40228713
- ebf2 (EBF transcription factor 2): (Gastrula:Bud, RNA in situ) PMID:9784615
- irx3b (iroquois homeobox 3b): (Segmentation:5-9 somites, RNA in situ) PMID:16217788

Structure: presumptive rhombomere 1
Embryonic structure, part of the neural keel, that gives rise to rhombomere 1.
Identifier: ZFA:0001207
Parent terms: is a anatomical entity; is a embryonic structure; part of hindbrain neural keel
